Minor Salivary Gland - Adipocytes (Minor salivary gland) (cell type enriched in tissue)
Homo sapiens, Human Protein Atlas

Genes (39):
- ACACB (acetyl-CoA carboxylase beta)
- ADH1A (alcohol dehydrogenase 1A (class I), alpha polypeptide)
- ADIPOQ (adiponectin, C1Q and collagen domain containing)
- ANGPTL8 (angiopoietin like 8)
- AQP7 (aquaporin 7)
- AQP7B (aquaporin 7B)
- C14orf180 (chromosome 14 open reading frame 180)
- C6 (complement C6)
- CIDEA (cell death inducing DFFA like effector a)
- CIDEC (cell death inducing DFFA like effector c)
- CNTFR (ciliary neurotrophic factor receptor)
- CPAMD8 (C3 and PZP like alpha-2-macroglobulin domain containing 8)
- FABP4 (fatty acid binding protein 4)
- G0S2 (G0/G1 switch 2)
- GPAM (glycerol-3-phosphate acyltransferase, mitochondrial)
- GPD1 (glycerol-3-phosphate dehydrogenase 1)
- HEPACAM (hepatic and glial cell adhesion molecule)
- KCNIP2 (potassium voltage-gated channel interacting protein 2)
- KLB (klotho beta)
- LEP (leptin)
- LGALS12 (galectin 12)
- LIPE (lipase E, hormone sensitive type)
- LPL (lipoprotein lipase)
- LVRN (laeverin)
- MRAP (melanocortin 2 receptor accessory protein)
- NWD2 (NACHT and WD repeat domain containing 2)
- OPRK1 (opioid receptor kappa 1)
- PCK1 (phosphoenolpyruvate carboxykinase 1)
- PLAAT5 (phospholipase A and acyltransferase 5)
- PLIN1 (perilipin 1)
- PLIN4 (perilipin 4)
- PLXNA4 (plexin A4)
- PPP1R1A (protein phosphatase 1 regulatory inhibitor subunit 1A)
- RBP4 (retinol binding protein 4)
- SLC19A3 (solute carrier family 19 member 3)
- SLC7A10 (solute carrier family 7 member 10)
- THRSP (thyroid hormone responsive)
- TMEM132C (transmembrane protein 132C)
- TRARG1 (trafficking regulator of GLUT4 (SLC2A4) 1 (gene/pseudogene))
